# combined oxidative phosphorylation deficiency 4

Organism: Danio rerio
Source: Alliance of Genome Resources disease annotations
Evidence codes: IEA electronic annotation

A combined oxidative phosphorylation deficiency that has material basis in homozygous or compound heterozygous mutation in the TUFM gene on chromosome 16p11.2.

Associated genes (1):
- tufm (Tu translation elongation factor, mitochondrial): implicated via orthology, IEA based on TUFM (Hsa)

Identifier: DOID:0111494
Synonyms: COMBINED OXIDATIVE PHOSPHORYLATION DEFECT TYPE 4; COXPD4; TUFM-RELATED CONDITION
Parent terms: is a autosomal recessive disease; is a combined oxidative phosphorylation deficiency
